# RAB4A

Organism: Homo sapiens
Source: Harmonizome dataset Pathway Commons Protein-Protein Interactions
Set type: interacting protein
Association: protein-protein associations from low-throughput or high-throughput protein-protein interaction data
Measurement: association by data aggregation

RAB4A, member RAS oncogene family. This gene is a member of the largest group in the Ras superfamily of small GTPases, which regulate membrane trafficking. The encoded protein is associated with early endosomes and is involved in their sorting and recycling. The protein also plays a role in regulating the recycling of receptors from endosomes to the plasma membrane. Alternatively spliced transcript variants have been observed for this gene. [provided by RefSeq, Dec 2012] (NCBI Entrez Gene Database, 5867)

Genes (257):
ACSL1, ACSL3, ACSL4, ACTB, AFG3L2, AGPS, AIFM1, AKAP8L, ALDH3A2, APBB3, APMAP, ARFGEF1, ARFGEF2, ARL8B, ATAD3A, ATAD3B, ATP1A1, ATP1B3, ATP2A2, ATP2B4, ATP5F1A, ATP5F1B, ATP5F1C, ATP5PB, ATP5PO,
ATR, AUP1, B3GNT1, BAG3, BCAP31, CAD, CANX, CAPRIN1, CCNC, CD2AP, CDK1, CDK19, CERS1, CHM, CIP2A, CLCC1, CLPB, CLPTM1, CLPX, COMT, COPA, COPB1, COPB2, CSTF1, CYB5R3,
CYP51A1, DDB1, DDOST, DDX20, DHCR7, DHRS7, DHRS7B, DNAJA1, DNAJA2, DNAJB12, DPM1, DYNC1H1, DYNC1I2, DYNC1LI1, DYNC1LI2, DYNLL1, EMD, EPHX1, ESYT1, ESYT2, FAF2, FANCD2, FAR1, FDFT1, GCN1,
GDI1, GDI2, GDPD1, GLUD1, GNPAT, GOLGA2, GPAT4, GRIPAP1, HACD3, HACE1, HADHA, HAX1, HEATR1, HECTD1, HGS, HLA-C, HM13, HSD17B12, HSPA1B, HSPA8, HSPD1, HUWE1, IDH3A, IPO7, IPO8,
KCNA5, KIF3B, KLHDC2, KPNA2, LETM1, LMAN2, LMBR1, LPCAT1, LRPPRC, LRRC59, MAPK3, MDN1, MED12, MED13, MED13L, MED14, MED15, MED16, MED17, MED20, MED23, MED24, MED25, MED26, MED27,
MED29, MED4, MED8, MED9, MOGS, MON2, MTDH, MTX1, NCLN, NDUFS2, NDUFS3, NIPSNAP1, NLRX1, NOMO1, NOP58, NRF1, NSDHL, NUP205, NUP210, NUP93, OPTN, OSBPL8, PASK, PGAM5, PGRMC1,
PGRMC2, PHGDH, PIKFYVE, PIN1, POLR2A, POLR2B, PPP6C, PPT1, PRKAR2A, PRKCA, PRKCI, PRKDC, PSMC6, PTGES2, PTOV1, PTPN1, PTTG1IP, PYCR2, RAB11A, RAB11FIP1, RAB14, RAB2A, RAB5A, RAB5B, RAB5C,
RAB6A, RAB7A, RAB8A, RABAC1, RABEP1, RABEP2, RABGAP1, RABGEF1, RAD23B, RAI14, RBSN, RDH11, RDH13, RFC3, RPL14, RPL3, RPN1, RTN4, RUFY1, RUVBL1, SACM1L, SCAMP3, SCCPDH, SCFD1, SCO2,
SEC22B, SEC61A1, SLC25A3, SLC25A5, SLC3A2, SLC7A5, SMC1A, SMC3, SOD2, SPAG5, SPTLC1, SPTLC2, SRP68, SRP72, SRPRB, STT3A, STT3B, STX4, SUCLA2, TBC1D15, TBCD, TFRC, TIMM50, TM9SF4, TMED9,
TMEM161A, TMX1, TNPO1, TOMM70, TOR1AIP1, TP53, TRAFD1, TRAP1, TRIM28, TRIP13, TTI1, TUBA1B, TUBA1C, TUBB4B, TUFM, UBC, UBE3C, UNC45A, VAC14, VAT1, VCP, WRNIP1, XPO1, XPO5, YME1L1,
YWHAB, YWHAE, YWHAG, YWHAQ, YWHAZ, ZFYVE28, ZNF830

Link: http://www.ncbi.nlm.nih.gov/gene/5867
